ZNF490 (zinc finger protein 490)
Homo sapiens, ChEA3 tissue library, prostate

Content: genes co-expressed with the factor in samples of this tissue

Co-expressed genes (300):
ZNF101, ZNF850, KIAA2012, RDH16, RP5-1000K24.2, CFAP221, XKR4, IYD, LRRC74B, ATCAY, RP11-111M22.2, ZNF382, MTO1, ALG14, CA5A, RP11-153M7.3, ZNF383, WHAMMP3, EFCAB11, ABHD12B, SLC24A4, TMEM213, EYS, C5AR2, CFAP97D1,
CCDC30, ZNF19, HYKK, SAG, KIF6, IL12RB1, TRIM73, CACNG8, MORN3, TSPAN10, ZNF713, TCEANC2, ZBTB8B, TOGARAM2, ZNF347, C12orf60, NUGGC, KLHL33, DCDC1, RP11-153I24.5, MCF2L2, MYO15A, RP11-586D19.1, MEFV, IDO2,
LRRC57, ZNF568, ZNF225, RPS6KA5, PAAF1, NANOG, RP11-286N22.8, AC008132.13, CYB5R5, ZNF665, ZNF429, LINC00680, USHBP1, SPN, ATP10B, GNRHR2, PCDHA4, RP11-307A17.2, CHRNA7, NIBAN3, LRRD1, CCDC90B, ACBD7, AP002962.1, ZNF670-ZNF695,
C2orf92, SLC14A2, SLC7A14, RNFT2, P2RX5-TAX1BP3, OLA1P3, WDR31, DNAL1, SLC9A4, KCNV1, MYT1L, CTD-2311M21.2, ZNF200, GEMIN6, DISP2, ALG11, MAB21L3, ZC3H12D, ADAMTSL3, ZNF208, KIAA1328, ZNF675, ZNF774, RP11-308D16.2, CTCFL,
MGAT4C, ZNF557, TCF23, CRX, CAPS2, LIN28A, PPP5D1P, CACNA1A, SLC4A8, ZNF527, EPPIN, XKR9, ZNF426, SLC1A6, GADL1, C4orf36, KLHL6, ABRAXAS1, PCBP3, EFCAB6, NMNAT1, EFCAB3, FAM228B, PGBD4, SLC35E3,
ZNF430, PRDM7, C12orf76, AL023806.1, AC156455.2, AC110926.4, ABCA9, SLFN12L, TRIM72, RASGRP3, HTN1, ZNF793, PGM5P2, ZC3H11D, RP11-44F14.1, TMEM266, ZNF556, HCAR1, NLRP12, TMEM236, MYLK3, ZNF470, SHISA9, NPAP1, CPT1C,
TSLIG3C, RP11-77H9.1, ASB3, RBM22P2, GTF2IP7, CDH8, TEX9, FBXO24, ZNF519, KCNA7, PARP15, LRRTM4, SHC4, ATP1A4, RP5-1063M23.3, CTC-281F24.3, ASPA, C4BPB, TPH2, GPR137C, TMEM116, TAF8, ZNF431, CHST6, ZNF611,
DNTTIP2, CFAP92, MED9, LDHAL6CP, SPEF2, SRD5A1, CDKL5, TBC1D8B, FCAR, TMEM45A, CTD-2554C21.2, DRC8, TMC2, DPY19L2P2, RP11-58E21.1, ZNF8, RP11-74M13.4, UPB1, HHLA2, SIGLEC10, ASB4, RP1-76C18.1, NME7, ZBTB25, CD3G,
TTC7B, CCDC122, IGFL4, AC131263.1, OPRM1, KCNE4, RP11-229P13.2, CYSLTR1, CCDC171, SLC52A1, STK33, RP11-10O17.1, ZNF554, RP11-484L7.2, MIPOL1, ADGRF2P, GLRA3, AC008565.1, PKD1L2, GABPB2, ABCB5, AC007326.1, KIR3DX1, SULT1B1, TMEM182,
THAP6, PLEKHD1, ZNF471, STK3, ZNF549, ZNF506, ZNF345, FCRL5, MRPS17P1, ZBTB8A, KLRD1, GYG2P1, KPNA5, ZDHHC15, RPAP2, SLC27A5, HELB, ZNF445, VTI1A, SFT2D2, TNFRSF9, CDH6, STRC, PPIAL4G, CASP10,
RP11-47I22.4, TNR, RP11-536C10.3, CFAP54, CSMD3, SLC16A7, NOS1, CCR4, PDE6A, PPP2R2B, C8orf34, TCAF2, RP11-124D2.7, CATSPERG, METTL2B, ZNF843, AK9, ZNF321P, RNF125, SPP2, SIGLEC8, DLEU1, KCNJ6, ODF2L, ARHGAP22,
UGGT2, ZKSCAN3, BLOC1S6, RP11-455G16.1, OPRD1, DRAXIN, NOS2P3, RPP14, UNC13C, ZNF555, FTO, ANKRD36BP2, TPRXL, ZNF674, A1BG, SEPTIN7P2, ACKR2, KLF8, TTC34, MAS1, ASTN2, MYOM3, AC073065.3, USP33, RAD51D
